PMC8317529-jcav12p5181s1.xlsx-工作表6-103 Common Elements In ChIP-Seq And Over Up Sh Down
Homo sapiens, Enrichr library Rummagene signatures

Study: PMC8317529
Set type: gene sets mined from supplementary tables of open-access papers
Resource: https://rummagene.com/

Labelled up (103):
- ACTA1 (actin alpha 1, skeletal muscle)
- ALCAM (activated leukocyte cell adhesion molecule)
- ANAPC4 (anaphase promoting complex subunit 4)
- ANXA2 (annexin A2)
- ANXA2P2 (annexin A2 pseudogene 2)
- ARL4A (ARF like GTPase 4A)
- ASNSD1 (asparagine synthetase domain containing 1)
- ATP5PF (ATP synthase peripheral stalk subunit F6)
- CCDC12 (coiled-coil domain containing 12)
- CCND1 (cyclin D1)
- CCT4 (chaperonin containing TCP1 subunit 4)
- COP1 (COP1 E3 ubiquitin ligase)
- COTL1 (coactosin like F-actin binding protein 1)
- COX16 (cytochrome c oxidase assembly factor COX16)
- COX7B2 (cytochrome c oxidase subunit 7B2)
- CRYGS (crystallin gamma S)
- DRG1 (developmentally regulated GTP binding protein 1)
- EFNA5 (ephrin A5)
- EIF1 (eukaryotic translation initiation factor 1)
- EIF3M (eukaryotic translation initiation factor 3 subunit M)
- ERCC6L (ERCC excision repair 6 like DNA helicase)
- FABP5 (fatty acid binding protein 5)
- FABP5P3 (fatty acid binding protein 5 pseudogene 3)
- FAF1 (Fas associated factor 1)
- FANCI (FA complementation group I)
- FAR1 (fatty acyl-CoA reductase 1)
- FKBP4 (FKBP prolyl isomerase 4)
- GAL (galanin and GMAP prepropeptide)
- GMDS (GDP-mannose 4,6-dehydratase)
- HDDC2 (HD domain containing 2)
- HMGN5 (high mobility group nucleosome binding domain 5)
- HSPA4 (heat shock protein family A (Hsp70) member 4)
- HSPA8 (heat shock protein family A (Hsp70) member 8)
- HSPBP1 (HSPA (Hsp70) binding protein 1)
- HUS1B (HUS1 checkpoint clamp component B)
- INTS12 (integrator complex subunit 12)
- KCNK7 (potassium two pore domain channel subfamily K member 7)
- KCNMA1 (potassium calcium-activated channel subfamily M alpha 1)
- LDHB (lactate dehydrogenase B)
- LYPD1 (LY6/PLAUR domain containing 1)
- MALSU1 (mitochondrial assembly of ribosomal large subunit 1)
- MIIP (migration and invasion inhibitory protein)
- MIOS (meiosis regulator for oocyte development)
- MKLN1 (muskelin 1)
- MYL12A (myosin light chain 12A)
- MYL12B (myosin light chain 12B)
- NAP1L1 (nucleosome assembly protein 1 like 1)
- NFU1 (NFU1 iron-sulfur cluster scaffold)
- NOC3L (NOC3 like DNA replication regulator)
- NUDC (nuclear distribution C, dynein complex regulator)
- ODC1 (ornithine decarboxylase 1)
- ORC5 (origin recognition complex subunit 5)
- PCGF5 (polycomb group ring finger 5)
- PFDN4 (prefoldin subunit 4)
- PFN1 (profilin 1)
- PLAC8L1 (PLAC8 like 1)
- POLE4 (DNA polymerase epsilon 4, accessory subunit)
- PSMA1 (proteasome 20S subunit alpha 1)
- RANBP17 (RAN binding protein 17)
- RAP1GDS1 (Rap1 GTPase-GDP dissociation stimulator 1)
- RARS1 (arginyl-tRNA synthetase 1)
- RIOK2 (RIO kinase 2)
- RNF217 (ring finger protein 217)
- RPF2 (ribosome production factor 2 homolog)
- RPL14 (ribosomal protein L14)
- RPL22L1 (ribosomal protein L22 like 1)
- RPL24 (ribosomal protein L24)
- RPL7 (ribosomal protein L7)
- RPS13 (ribosomal protein S13)
- RPS23 (ribosomal protein S23)
- RPS24 (ribosomal protein S24)
- RTRAF (RNA transcription, translation and transport factor)
- S100A10 (S100 calcium binding protein A10)
- SCFD2 (sec1 family domain containing 2)
- SCUBE2 (signal peptide, CUB domain and EGF like domain containing 2)
- SEC61G (SEC61 translocon subunit gamma)
- SEM1 (SEM1 26S proteasome subunit)
- SETMAR (SET and mariner transposase domain methyltransferase)
- SNAPC1 (small nuclear RNA activating complex polypeptide 1)
- SNRPE (small nuclear ribonucleoprotein polypeptide E)
- SRI (sorcin)
- STX8 (syntaxin 8)
- SUCLG1 (succinate-CoA ligase GDP/ADP-forming subunit alpha)
- TBC1D7 (TBC1 domain family member 7)
- TEX10 (testis expressed 10)
- THADA (THADA armadillo repeat containing)
- TIMCC (TIM double twin CX3C motif chaperone)
- TMEM81 (transmembrane protein 81)
- TRMU (tRNA mitochondrial 2-thiouridylase)
- TTC1 (tetratricopeptide repeat domain 1)
- ULK4 (unc-51 like kinase 4)
- UQCRB (ubiquinol-cytochrome c reductase binding protein)
- USP12 (ubiquitin specific peptidase 12)
- UTP6 (UTP6 small subunit processome component)
- VAV3 (vav guanine nucleotide exchange factor 3)
- VRK1 (VRK serine/threonine kinase 1)
- WDR70 (WD repeat domain 70)
- WDR75 (WD repeat domain 75)
- YIPF1 (Yip1 domain family member 1)
- ZNF32 (zinc finger protein 32)
- ZNF622 (zinc finger protein 622)
- ZRSR2 (zinc finger CCCH-type, RNA binding motif and serine/arginine rich 2)
- ZRSR2P1 (ZRSR2 pseudogene 1)
